Organism: Homo sapiens
Source: Harmonizome dataset GO Biological Process Annotations 2025
Set type: biological process
Association: gene-biological process associations from curated gene annotations
Measurement: association by literature curation

Genes (23):
- ATPSCKMT (ATP synthase c subunit lysine N-methyltransferase)
- CARTPT (CART prepropeptide)
- CDK18 (cyclin dependent kinase 18)
- CST7 (cystatin F)
- DICER1 (dicer 1, ribonuclease III)
- EGR2 (early growth response 2)
- HCRT (hypocretin neuropeptide precursor)
- ITGAX (integrin subunit alpha X)
- MYRF (myelin regulatory factor)
- NCMAP (non-compact myelin associated protein)
- NLGN2 (neuroligin 2)
- NRDC (nardilysin convertase)
- PARD3 (par-3 family cell polarity regulator)
- QKI (QKI, KH domain containing RNA binding)
- RIMS1 (regulating synaptic membrane exocytosis 1)
- RIMS2 (regulating synaptic membrane exocytosis 2)
- RNF10 (ring finger protein 10)
- TAC1 (tachykinin precursor 1)
- TAC4 (tachykinin precursor 4)
- TENM4 (teneurin transmembrane protein 4)
- TNFRSF1B (TNF receptor superfamily member 1B)
- TPPP (tubulin polymerization promoting protein)
- UNC13B (unc-13 homolog B)

Set: positive regulation of nervous system process
Link: http://amigo.geneontology.org/amigo/term/GO:0031646
